Transcription factor: ZNF423 (zinc finger protein 423)
Species: Homo sapiens
Database: ChEA3 tissue library, brain
Content: genes co-expressed with the factor in samples of this tissue

Co-expressed genes (300):
RP11-36C20.1, RP11-621K7.1, RPS21, RPS17, RPL24, RPL6, AC006386.1, AC012005.1, RPL11, RPL22, RPL32, RPL13, FAM110A, RPS20, NACA, RPL36, RPS8, CTB-63M22.1, RPL38, RPS13, RPL14, RPL37, PCBP2, RP11-314A20.1, H3-3A,
MED15P4, TRBV23OR9-2, RP11-160C18.4, RP11-338I24.1, RP5-905H7.4, RP11-170L3.2, EEF1A1P40, TRBV24OR9-2, MTND5P34, LA16C-2F2.5, AC151960.1, RP11-324E6.4, TRBV25OR9-2, RP11-121C1.1, TRBV22OR9-2, CTD-2206N4.1, PRYP4, LRRC75A, RP11-449D8.3, MAGEB5, FTH1P9, RP11-23B5.2, RP11-397K18.1, IL6RP1, TRGV11,
RP11-480G7.3, DEFB110, TRAJ59, RP11-575M4.1, CHEK2P5, RP11-344N17.13, TRAJ50, DUX4L1, DUX4L2, DUX4L3, DUX4L5, DUX4L6, IGHVIII-25-1, AC006328.9, USP9YP17, IGLV3-7, PTP4A1P5, IGLV3-29, TRDJ1, AC004062.2, RP11-541G7.4, ELOCP15, ELOCP8, RPS12P5, RP11-266I3.7,
MRPS35P2, TSPY25P, RP11-73B2.3, CT476828.1, CT476828.10, CT476828.12, CT476828.13, CT476828.14, CT476828.16, CT476828.17, CT476828.18, CT476828.19, CT476828.2, CT476828.23, CT476828.24, CT476828.25, CT476828.3, CT476828.4, CT476828.6, CT476828.9, FCF1P9, AC007967.4, RP1-232L22__A.1, AC027124.3, RP11-567B20.1,
CSTP2, IGHV3OR16-6, RP5-1014O16.9, RP11-138A23.1, LL22NC03-48A11.14, RP11-143N13.4, RP11-432M8.20, RP11-507A3.1, AP000350.8, RP1-197O17.3, PRR20FP, CTD-2008P7.7, USP9YP15, RPL7AP13, CTD-2331H12.9, IGLC4, RP11-100N3.2, IGHV1-68, SPRR2C, OR7H2P, IGKV6D-21, RP11-539E17.3, RFPL4AP7, RP11-366N18.5, AC015818.6,
RP13-77O11.8, SSX15P, RP5-824H1.1, RP11-776A13.4, PGBD4P6, RPL23AP54, CTD-2151L9.2, AP000351.4, RP11-413N13.1, TRAJ45, CYP2A7P1, AC053503.2, RP11-630H24.3, LL22NC03-84E4.13, RP1-81D8.6, RP11-221H10.1, TRBV6-3, RP11-529A4.10, RP11-182J1.11, IGKV1OR2-11, IGKV1OR2-9, ZNF736P4Y, RP11-700E23.3, RPL36P1, RP11-196I18.2,
IGLVVI-25-1, TSPY21P, RP11-136B18.1, RP11-552E4.4, TSPY16P, RP11-395E19.5, IGKV2-36, RP11-31A23.1, RP11-677O4.5, RP11-1437A8.2, RP11-586K12.7, AL049872.1, IGHD2OR15-2A, IGHD2OR15-2B, GU182353.5, GU182355.5, AC005042.1, AC006499.9, AC008622.1, AC010518.2, AC011380.1, AC012363.1, AC016734.1, AC022210.1, AC026449.1,
AC055866.1, AC063956.1, AC063956.2, AC069499.1, AC073130.2, AC098784.1, AC104581.1, AC105009.1, AL135842.1, AL138751.1, AL158839.1, AL162426.1, AL356135.1, AP001888.1, CH17-184J24.5, CR759815.1, CR847794.1, CT476828.15, CT476828.7, CT476828.8, GU182339.12, GU182339.6, GU182343.5, GU182347.12, GU182352.6,
GU182354.3, GU182354.5, GU182358.3, IGHD1-1, IGHD1-14, IGHD1-20, IGHD1-26, IGHD1-7, IGHD1OR15-1A, IGHD1OR15-1B, IGHD2-15, IGHD2-2, IGHD2-21, IGHD2-8, IGHD3-16, IGHD3-22, IGHD3-3, IGHD3-9, IGHD4-11, IGHD4-17, IGHD4-23, IGHD4-4, IGHD4OR15-4A, IGHD4OR15-4B, IGHD5-12,
IGHD5-18, IGHD5-24, IGHD5-5, IGHD5OR15-5A, IGHD5OR15-5B, IGHD6-13, IGHD6-19, IGHD6-25, IGHD6-6, IGHD7-27, IGHVIII-22-2, MICG, NMTRS-TGA3-1, RP1-66C13.2, RP11-145M9.2, RP11-157B13.10, RP11-324E6.8, RP11-467N20.8, RP4-655C5.7, RP6-166C19.18, RP6-166C19.23, TEX28P1, TEX28P2, TRBD1, TRDD1,
TRDD2, TRDD3, USP9YP24, VN1R105P, WI2-1043J20.1, XXBAC-BCX105G6.11, ZNF736P12Y, IGHJ1P, IGLV3-30, IGKV2-4, KRT18P53, RP11-147B8.3, GU182360.3, ELOCP12, ELOCP6, AC007322.5, CH17-184J24.3, CH17-184J24.4, CH17-220P3.1, CH17-220P3.2, CH17-220P3.3, IGHV1-14, TRAPPC2P4, RP11-228O6.2, RP11-564H18.1,
AC009121.1, ELOCP35, AC018902.1, AC078974.2, IGLJ4, RP11-163I18.2, RP11-292K15.1, RP5-1021I20.7, RP11-468N14.3, IGHVII-67-1, TSPY18P, TSPY19P, MTND1P1, CDY2B, RP13-34L8.8, RP11-453N3.7, RP11-651H2.1, IGHJ2P, CTD-3216D2.4, REXO1L9P, TRBJ2-1, IGHV3-65, RP11-373F14.1, CT47A6, RPL37P21
